# TG(20:0/18:3(6Z,9Z,12Z)/20:4(8Z,11Z,14Z,17Z))

Organism: Homo sapiens
Source: Harmonizome dataset HMDB Metabolites of Enzymes
Set type: metabolite
Association: protein-metabolite associations by manual literature curation
Measurement: association by literature curation

Genes (34):
APOA1, APOA4, APOA5, APOB, APOC3, APOE, CD36, CEL, CES1, CETP, CPT1A, CPT1B, CPT2, DGAT1, DGAT2, LIPA, LIPC, LIPE, LIPF, LIPG, LPL, MGLL, MOGAT1, MOGAT2, MOGAT3,
MTTP, P4HB, PLB1, PNLIP, PNLIPRP1, PNLIPRP2, PNPLA3, PNPLA4, SLC27A1

Link: http://www.hmdb.ca/metabolites/HMDB45914
